this if for an environment with heat stress conditions
Homo sapiens, Enrichr library Enrichr Users Contributed Lists 2020

Set type: gene lists contributed by users
Resource: https://maayanlab.cloud/Enrichr

Genes (171):
ADAMTS2, ADCY1, ADGRB1, AGMAT, AGO3, AHI1, AKT3, ALDH1A1, ARC, ARHGAP10, ARHGAP25, ASAP1, BACE2, BICDL1, CCDC15, CCDC198, CCDC3, CCDC85C, CDC42BPB, CDK13, CELF2, CEP126, CEP128, CHSY3, CNTN5,
COL14A1, CYCS, DENND3, DGAT1, DNAH11, DOCK2, DRC8, DTNBP1, EBF3, EEF1D, EPG5, EPS8, EVC2, EXOC2, EYA4, FAM135B, FOXH1, FRY, GAB2, GAB4, GLI3, GML, GPC6, GRAMD4, GRIA1,
GRIK1, GRINA, GRM3, HDAC9, HEMK2, HHAT, HS6ST1, HTRA3, IMMP1L, INHBA, INTS7, INTU, IQANK1, IZUMO1R, KCNG3, KCNJ1, KCNJ6, KHDRBS3, KIAA1549L, KIF16B, KSR2, L3MBTL3, LBP, LIMS2, LRIT1,
LY6H, MAF1, MAPK15, MAST3, MBNL2, MEF2C, MEOX2, MGAT5B, MPRIP, MPZL2, MYB, MYCBP2, MYMX, MYO1E, MYO3B, NAALADL2, NALCN, NAP1L1, NECTIN1, NFRKB, NPS, NWD1, OPCML, OPN4, PAK1,
PAPSS1, PHACTR3, PIK3C2G, PKHD1L1, PLCH2, PLEC, PLEKHG6, PLXDC1, POU6F1, POU6F2, PPP1R16A, PRKCB, PROM1, PSTPIP2, PTAFR, PTK2, RALA, RANBP17, RAP2A, RBMS3, RFX7, RGR, RHPN1, RIOK2, RMC1,
RNF150, RPS6KC1, RRP8, SCEL, SCFD2, SCGB3A2, SEMA6D, SIPA1L2, SLC43A3, SNX29, SNX29P2, SOX5, SPATA16, SPATC1, SPMIP7, ST8SIA1, ST8SIA5, SUCLG2, SUGCT, SYNPR, SYT1, TECPR2, TEX9, THSD7A, TMX1,
TNS3, TRAPPC9, TRHDE, TRIM9, TSPAN12, TSPAN18, TSPAN8, TSPAN9, TTC34, TTLL10, UNC13C, VPS28, VPS41, VSIG2, WDFY4, WDR27, ZC3H3, ZFHX3, ZFHX4, ZNF623, ZRANB3
